microRNA set: SCAR complex (GO:0031209)
Species: Mus musculus
Database: miEAA, GO Annotations indirect mature

microRNAs (22):
- mmu-miR-3082-5p
- mmu-miR-223-3p
- mmu-miR-340-5p
- mmu-miR-26a-5p
- mmu-miR-190a-5p
- mmu-miR-324-3p
- mmu-miR-5104
- mmu-miR-541-5p
- mmu-miR-15a-5p
- mmu-miR-7b-5p
- mmu-miR-21a-5p
- mmu-miR-1195
- mmu-miR-362-5p
- mmu-miR-804
- mmu-miR-665-3p
- mmu-miR-9-5p
- mmu-miR-19b-3p
- mmu-miR-540-5p
- mmu-miR-34a-5p
- mmu-miR-3089-5p
- mmu-miR-24-3p
- mmu-miR-590-5p
